# Alpha cell (α cell), Pancreatic islet

Organism: Homo sapiens
Source: CellMarker 2.0
Tissue: Pancreatic islet
Condition: normal

Marker genes (100):
- UBQLN1 (ubiquilin 1): single-cell sequencing (PMID 26691212)
- BAZ2B (bromodomain adjacent to zinc finger domain 2B): single-cell sequencing (PMID 26691212)
- RAB3C (RAB3C, member RAS oncogene family): single-cell sequencing (PMID 26691212)
- VGF (VGF nerve growth factor inducible): single-cell sequencing (PMID 26691212)
- SGCZ (sarcoglycan zeta): single-cell sequencing (PMID 26691212)
- HNRNPA3 (heterogeneous nuclear ribonucleoprotein A3): single-cell sequencing (PMID 26691212)
- GC (GC vitamin D binding protein): single-cell sequencing (PMID 26691212)
- AKAIN1 (A-kinase anchor inhibitor 1): reported as C18orf42; single-cell sequencing (PMID 26691212)
- MYBPHL (myosin binding protein H like): single-cell sequencing (PMID 26691212)
- ADORA2A (adenosine A2a receptor): single-cell sequencing (PMID 26691212)
- Glucagon: experiment (PMID 22745242)
- HTR1F (5-hydroxytryptamine receptor 1F): single-cell sequencing (PMID 26691212)
- PTPN2 (protein tyrosine phosphatase non-receptor type 2): single-cell sequencing (PMID 26691212)
- F10 (coagulation factor X): single-cell sequencing (PMID 26691212)
- PLOD2 (procollagen-lysine,2-oxoglutarate 5-dioxygenase 2): single-cell sequencing (PMID 26691212)
- C21orf58 (chromosome 21 open reading frame 58): single-cell sequencing (PMID 26691212)
- UQCC1 (ubiquinol-cytochrome c reductase complex assembly factor 1): single-cell sequencing (PMID 26691212)
- ATL2 (atlastin GTPase 2): single-cell sequencing (PMID 26691212)
- HMGB3 (high mobility group box 3): single-cell sequencing (PMID 26691212)
- ARRDC4 (arrestin domain containing 4): single-cell sequencing (PMID 26691212)
- ASXL3 (ASXL transcriptional regulator 3): single-cell sequencing (PMID 26691212)
- PMM1 (phosphomannomutase 1): single-cell sequencing (PMID 26691212)
- SRBD1 (S1 RNA binding domain 1): single-cell sequencing (PMID 26691212)
- CERCAM (cerebral endothelial cell adhesion molecule): single-cell sequencing (PMID 26691212)
- KL (klotho): single-cell sequencing (PMID 26691212)
- SPATC1L (spermatogenesis and centriole associated 1 like): single-cell sequencing (PMID 26691212)
- C11orf24 (chromosome 11 open reading frame 24): single-cell sequencing (PMID 26691212)
- PLAAT3 (phospholipase A and acyltransferase 3): reported as PLA2G16; single-cell sequencing (PMID 26691212)
- HPS1 (HPS1 biogenesis of lysosomal organelles complex 3 subunit 1): single-cell sequencing (PMID 26691212)
- SETD2 (SET domain containing 2, histone lysine methyltransferase): single-cell sequencing (PMID 26691212)
- RSAD2 (radical S-adenosyl methionine domain containing 2): single-cell sequencing (PMID 26691212)
- HIGD1A (HIG1 hypoxia inducible domain family member 1A): single-cell sequencing (PMID 26691212)
- CDS2 (CDP-diacylglycerol synthase 2): single-cell sequencing (PMID 26691212)
- GRIA3 (glutamate ionotropic receptor AMPA type subunit 3): single-cell sequencing (PMID 26691212)
- TBC1D30 (TBC1 domain family member 30): single-cell sequencing (PMID 26691212)
- ETFDH (electron transfer flavoprotein dehydrogenase): single-cell sequencing (PMID 26691212)
- SMIM24 (small integral membrane protein 24): reported as C19orf77; single-cell sequencing (PMID 26691212)
- FXYD5 (FXYD domain containing ion transport regulator 5): single-cell sequencing (PMID 26691212)
- ARX (aristaless related homeobox): review (PMID 33402224); single-cell sequencing (PMID 26691212)
- CTA-246H3.8: single-cell sequencing (PMID 26691212)
- POPDC3 (popeye domain cAMP effector 3): single-cell sequencing (PMID 26691212)
- LRATD1 (LRAT domain containing 1): reported as FAM84A; single-cell sequencing (PMID 26691212)
- YIPF2 (Yip1 domain family member 2): single-cell sequencing (PMID 26691212)
- PALLD (palladin, cytoskeletal associated protein): single-cell sequencing (PMID 26691212)
- EGFEM1P (EGF like and EMI domain containing 1, pseudogene): single-cell sequencing (PMID 26691212)
- FGF12 (fibroblast growth factor 12): single-cell sequencing (PMID 26691212)
- PDE4DIP (phosphodiesterase 4D interacting protein): single-cell sequencing (PMID 26691212)
- BSCL2 (BSCL2 lipid droplet biogenesis associated, seipin): single-cell sequencing (PMID 26691212)
- AC018865.8: single-cell sequencing (PMID 26691212)
- ATG7 (autophagy related 7): single-cell sequencing (PMID 26691212)
- WDR37 (WD repeat domain 37): single-cell sequencing (PMID 26691212)
- SLC9D1 (solute carrier family 9 member D1): single-cell sequencing (PMID 26691212)
- STARD3 (StAR related lipid transfer domain containing 3): single-cell sequencing (PMID 26691212)
- HMGB2 (high mobility group box 2): single-cell sequencing (PMID 26691212)
- PDZK1 (PDZ domain containing 1): single-cell sequencing (PMID 26691212)
- MLLT11 (MLLT11 transcription factor 7 cofactor): single-cell sequencing (PMID 26691212)
- ELL2 (elongation factor for RNA polymerase II 2): single-cell sequencing (PMID 26691212)
- IRX2 (iroquois homeobox 2): single-cell sequencing (PMID 26691212)
- DPP4 (dipeptidyl peptidase 4): single-cell sequencing (PMID 26691212)
- GPR119 (G protein-coupled receptor 119): single-cell sequencing (PMID 26691212)
- CLU (clusterin): single-cell sequencing (PMID 26691212)
- GCG (glucagon): experiment (PMID 31928884); review (PMID 33402224); single-cell sequencing (PMID 26691212)
- OGT (O-linked N-acetylglucosamine (GlcNAc) transferase): single-cell sequencing (PMID 26691212)
- CD36 (CD36 molecule (CD36 blood group)): single-cell sequencing (PMID 26691212)
- PNISR (PNN interacting serine and arginine rich protein): single-cell sequencing (PMID 26691212)
- GADD45G (growth arrest and DNA damage inducible gamma): single-cell sequencing (PMID 26691212)
- SORT1 (sortilin 1): single-cell sequencing (PMID 26691212)
- EGFL7 (EGF like domain multiple 7): single-cell sequencing (PMID 26691212)
- SREK1 (splicing regulatory glutamic acid and lysine rich protein 1): single-cell sequencing (PMID 26691212)
- TTC39A (tetratricopeptide repeat domain 39A): single-cell sequencing (PMID 26691212)
- AC140481.1: single-cell sequencing (PMID 26691212)
- MBOAT2 (membrane bound glycerophospholipid O-acyltransferase 2): single-cell sequencing (PMID 26691212)
- CAMK2G (calcium/calmodulin dependent protein kinase II gamma): single-cell sequencing (PMID 26691212)
- HSD17B14 (hydroxysteroid 17-beta dehydrogenase 14): single-cell sequencing (PMID 26691212)
- GLS (glutaminase): single-cell sequencing (PMID 26691212)
- FAP (fibroblast activation protein alpha): single-cell sequencing (PMID 26691212)
- ABHD18 (abhydrolase domain containing 18): reported as C4orf29; single-cell sequencing (PMID 26691212)
- FAM110B (family with sequence similarity 110 member B): single-cell sequencing (PMID 26691212)
- KLHL41 (kelch like family member 41): single-cell sequencing (PMID 26691212)
- ITPK1 (inositol-tetrakisphosphate 1-kinase): single-cell sequencing (PMID 26691212)
- KCNMA1 (potassium calcium-activated channel subfamily M alpha 1): single-cell sequencing (PMID 26691212)
- KPNA6 (karyopherin subunit alpha 6): single-cell sequencing (PMID 26691212)
- TMEM236 (transmembrane protein 236): single-cell sequencing (PMID 26691212)
- SPOCK3 (SPARC (osteonectin), cwcv and kazal like domains proteoglycan 3): single-cell sequencing (PMID 26691212)
- ASPH (aspartate beta-hydroxylase): single-cell sequencing (PMID 26691212)
- SLF2 (SMC5/6 complex localization factor 2): reported as FAM178A; single-cell sequencing (PMID 26691212)
- EPG5 (ectopic P-granules 5 autophagy tethering factor): single-cell sequencing (PMID 26691212)
- MRC1 (mannose receptor C-type 1): reported as MRC1L1; single-cell sequencing (PMID 26691212)
- NAA20 (N-alpha-acetyltransferase 20, NatB catalytic subunit): single-cell sequencing (PMID 26691212)
- EPHX2 (epoxide hydrolase 2): single-cell sequencing (PMID 26691212)
- TTR (transthyretin): single-cell sequencing (PMID 26691212)
- TENT5A (terminal nucleotidyltransferase 5A): reported as FAM46A; single-cell sequencing (PMID 26691212)
- SLC38A4 (solute carrier family 38 member 4): single-cell sequencing (PMID 26691212)
- PRKCE (protein kinase C epsilon): single-cell sequencing (PMID 26691212)
- MCOLN3 (mucolipin TRP cation channel 3): single-cell sequencing (PMID 26691212)
- FSTL5 (follistatin like 5): single-cell sequencing (PMID 26691212)
- SNU13 (small nuclear ribonucleoprotein 13): reported as NHP2L1; single-cell sequencing (PMID 26691212)
- LOXL4 (lysyl oxidase like 4): single-cell sequencing (PMID 26691212)
- FADS2 (fatty acid desaturase 2): single-cell sequencing (PMID 26691212)
- PLCE1 (phospholipase C epsilon 1): single-cell sequencing (PMID 26691212)

Cell Ontology: CL:0000171
Papers: Formation of a human beta-cell population within pancreatic islets is set early in life. The Journal of clinical endocrinology and metabolism 2012 (PMID 22745242) | Single-cell transcriptomes reveal characteristic features of human pancreatic islet cell types. EMBO reports 2015 (PMID 26691212) | Identification of a LIF-Responsive, Replication-Competent Subpopulation of Human β Cells. Cell metabolism 2020 (PMID 31928884) | Recent progress in pancreatic islet cell therapy. Inflammation and regeneration 2021 (PMID 33402224)
